Gene set: SC-8051 (JUNB)
Species: Homo sapiens
Database: Harmonizome dataset NURSA Protein Complexes
Set type: protein complex
Association: protein-protein complex associations by identification of protein in complex recovered using IP-MS
Measurement: protein complex by immuno-precipitation followed by mass spectrometry

Genes (128):
TUBB, ACTL6A, RPS13, TOP2A, EPPK1, RPL27AP6, PRDX3, HSP90AB1, MSH2, TUBB6, HNRNPM, RPL27A, NUP155, XRCC5, MATR3, RPS3A, VCAM1, EXOSC2, H1-1, RPL17P39, HSPA6, DNAJB6, TARDBP, PRKDC, PSMA6,
AZGP1, RPLP0, HNRNPC, TCOF1, UTP14C, RPS23, PSMD2, RUVBL1, WTAP, RPL27, DCD, ACTB, HNRNPU, B3GLCT, HDAC1, SHTN1, HSPA5, FOSL1, DOCK4, PTBP1, RFC3, RPS16, RANBP2, POLDIP3, HNRNPR,
SF3B3, HSD17B14, CHMP6, HSPA1B, JUNB, GAPDH, U2AF1, RPS3, PFKL, DSP, EEF1A2, HSPA9, ATF2, PCBP1, KPNA1, DDX5, HNRNPA2B1, RPS6, EIF4A1, VIM, RPS25, TOP1, HRNR, PCBP2, RPS15A,
EEF2, ILF2, NUMA1, RPLP2, NUCLEOLIN, SMARCC2, DDX21, MAD1L1, TOP2B, RPL10A, DDX17, ATF7, RFC4, HNRNPA1, RPS14, HSP90AA1, KIF23, DHX15, MKI67, CCT6A, TRIP13, FTL, DDX3Y, LUC7L3, HOXD8,
CREB5, FOSL2, HSP90B1, RPL14, MYO5A, RPS18, PUF60, RPS8, EXOSC6, FTH1, MDC1, PARP1, ARHGEF2, ACTC1, TUBA3E, TUBB4B, SNRPD3, H4C16, HNRNPK, HSPA1L, XRCC6, HNRNPF, RPA1, TAF6, TUBA1B,
HSPA8, DHX9, HSPD1
